Organism: Drosophila melanogaster
Source: Alliance of Genome Resources disease annotations
Evidence codes: IEA electronic annotation

Associated genes (5):
- CG13248 (uncharacterized protein): implicated via orthology, IEA based on HNM1 (Sce)
- CG7255 (uncharacterized protein): implicated via orthology, IEA based on HNM1 (Sce)
- slif (slimfast): implicated via orthology, IEA based on HNM1 (Sce)
- HisT (Histamine transporter): implicated via orthology, IEA based on FLVCR2 (Hsa), Flvcr2 (Mmu)
- CG5535 (uncharacterized protein): implicated via orthology, IEA based on HNM1 (Sce)

Disease: proliferative vasculopathy and hydranencephaly-hydrocephaly syndrome
A syndrome characterized by hydranencephaly, glomeruloid vasculopathy of the central nervous system and retinal vessels, diffuse clastic ischemic lesions of the brain stem, basal ganglia, and spinal cord with calcifications, and fetal akinesia with arthrogryposis that has material basis in homozygous or compound heterozygous mutation in the FLVCR2 gene on chromosome 14q24.3.
Identifier: DOID:0111666
Synonyms: cerebral proliferative glomeruloid vasculopathy; encephaloclastic proliferative vasculopathy; EPV; FLVCR2-related condition; Fowler syndrome; Fowler vasculopathy
Parent terms: is a autosomal recessive disease; is a syndrome; is a hydranencephaly
